Organism: Mus musculus
Source: CellMarker 2.0
Tissue: Eye
Condition: normal

Marker genes (2):
- Gal (galanin and GMAP prepropeptide): review (PMID 34487375)
- Sst (somatostatin): review (PMID 34487375)

Cell type: Extra-SCN hypothalamic neuron, Eye
Papers: Single-cell transcriptomics of suprachiasmatic nuclei reveal a Prokineticin-driven circadian network. The EMBO journal 2021 (PMID 34487375)
